Organism: Rattus norvegicus
Source: Gene Ontology annotations
Aspect: biological process
Evidence codes: IEA electronic annotation; ISO sequence orthology

Genes annotated directly (2):
- Tbx20 (T-box transcription factor 20): involved in, IEA; ISO
- Pitx2 (paired-like homeodomain 2): acts upstream of or within, ISO

GO term: pulmonary vein morphogenesis
The process in which the anatomical structure of the pulmonary venous blood vessels are generated and organized. Pulmonary veins are blood vessels that transport blood from the lungs to the heart.
Identifier: GO:0060577
Parent terms: is a venous blood vessel morphogenesis
